# ZNF503

Organism: Homo sapiens
Source: miEAA, miRTarBase mature

microRNAs (22):
- hsa-miR-1273h-5p
- hsa-miR-149-3p
- hsa-miR-153-5p
- hsa-miR-181b-5p
- hsa-miR-30b-3p
- hsa-miR-331-3p
- hsa-miR-335-5p
- hsa-miR-3689a-3p
- hsa-miR-3689b-3p
- hsa-miR-3689c
- hsa-miR-3692-3p
- hsa-miR-423-3p
- hsa-miR-4728-5p
- hsa-miR-5087
- hsa-miR-6779-5p
- hsa-miR-6780a-5p
- hsa-miR-6785-5p
- hsa-miR-6799-5p
- hsa-miR-6883-5p
- hsa-miR-7106-5p
- hsa-miR-8068
- hsa-miR-92a-3p
